DZIP1 (DAZ interacting zinc finger protein 1)
Homo sapiens, ChEA3 tissue library, fibroblast

Content: genes co-expressed with the factor in samples of this tissue

Co-expressed genes (300):
MTCO1P15, DDX42, PHF21A, RPS20P22, RPL23P4, RPL5P7, PSMD7P1, RPL5P20, AC006509.4, AP000797.2, LRRC37A9P, CTA-246H3.11, DNAJC14, BAZ2A, RP11-113C12.2, IGBP1P1, NEK9, OR13I1P, STAG3L3, RP4-613B23.5, RP11-368M16.6, LMBR1L, VNN2, KLHL36, TRBJ2-2,
CYP2U1, MARK3P3, LRRC74B, VPS26AP1, VPS37B, PTPN14, TRBJ2-1, SIGLEC11, ZNF37A, MAPK14, FAM86C2P, TPGS1, BTF3P6, ETFBKMT, KLHL6, POLN, CARHSP1, RPL24P4, DPY19L1P1, UBE2Q1, SNX12, NPY6RP, SV2A, M1AP, CCNT2P1,
MTCYBP19, AC018892.3, HIGD1AP9, RP11-586D5.3, CLDN20, AC098614.1, RP4-657E11.10, CEACAM1, TRBJ2-2P, RND3, PPP4R2, BPHL, RP11-392P7.1, MTND3P25, ITIH4, ARHGAP21, ARG2, H3P16, RPSAP36, TCEA3, SNX30, SPAG4, STRADA, SLC22A20P, TMEM65,
ATM, ZNF292, SLC35E2B, TAF1L, TTC16, SASH1, RAB11FIP2, TYW1B, DCAF11, CFAP74, SNRPGP2, BEND6, AC013461.1, AC240274.1, STAT5A, TIPIN, RP4-675G8.3, NBPF10, PDS5A, MATK, ACER3, MPND, AP3S2, TSHZ3, ZC3H11A,
DCD, OSBP, MTFMT, HMGB3P20, BEND7, GLUD1P5, NAPB, SLFN5, ACP7, RP11-124D2.7, SNRPGP8, CTC-398G3.2, MPDZ, CGA, CD209, DNAJC13, DLEU1, ZIM3, MSL1, RASGEF1A, MTCYBP4, RP11-849F2.10, DOCK1, EHD3, SLC25A15,
AC024060.1, NDE1, MCF2L2, ZNF829, FABP5P12, ST7L, CCNL2, ARSK, ROCK2, APAF1, SATB2, AMD1P2, GPR161, NPM1P40, ARPIN, SNX19, NF1, ZNF626, RBMS1, SAMD8, HDLBP, SH3BP2, KHNYN, RPS26P56, RP11-74B21.1,
PDE6B, GOLGB1, SPRED3, C6orf89, FBXW8, ZKSCAN1, CTD-3105H18.18, MSANTD1, FAXDC2, SOCS5P3, EIF3A, NIM1K, GNE, SYTL2, ASXL1, BNIP3P27, RHOQ, POTEE, TAF5L, VDR, RAB3GAP1, UBE2R2, ANKIB1, PGAM1P7, USP40,
TULP3, GOLGA8M, ZNFX1, APOBEC3D, FMO9P, AC013262.1, RAB5B, AGFG1, RNF213, SIGLEC14, JOSD1, RYK, RXRA, BOD1L1, RPL5P23, SLC16A7, SMAD5, ADAMTS14, VGLL4, AC079248.1, BACE1, MACF1, KIF13A, AFF4, IQGAP1,
DUSP19, RNF169, IPO4, CLMP, LUZP1, PSMD10P2, PHKA1, DDX17, MAN2B2, VPS53, EVC, CCDC93, ABCF1, EIF4G3, RP11-529J17.3, GNB5, ZNF551, MSL2, NBPF19, CCNY, ATP8B2, NFAT5, TBC1D2B, ECPAS, CH17-125A10.1,
DCUN1D2, SKIC3, MED13L, FAM20B, PHLPP2, PCYT1A, MTCO1P6, TCAF1, MECP2, SNX18, RPL29P33, OR10Y1P, EEF1A1P1, MTATP6P2, ITGA10, AC009977.1, DOCK7, MACROD2, POLK, SPECC1L, MAN1A2, ARHGEF25, LACTB, ZBTB38, PCDHGA8,
SAXO4, RBAK, KCNE3, UBXN1, ZNF620, HSPA8P7, NEUROD2, PMFBP1, DYNC1LI2, DSE, ACVR1B, RNF146, VAPB, IDS, CDH17, FHIP2B, UGGT1, RPL12P41, RAB3GAP2, ZC3H13, RP4-631H13.6, LAMB1, BEAN1, RPL5P13, HMBOX1,
MTND2P26, BAX, ARFGEF2, LIMA1, CXCL16, CHD6, URI1, TRIP12, FTLP4, CUL7, FAM13B, ITPRIPL2, MORC3, TLR6, RP11-420J11.1, KAT6B, MAP3K12, ZNF264, WDR26, LAMC1, RP4-604A21.1, FAM231D, RP11-846F4.6, CIB2, SAP30L
